Gene list: deep layers of olfactory entorhinal cortex
Species: Homo sapiens
Database: Harmonizome dataset Allen Brain Atlas Prenatal Human Brain Tissue Gene Expression Profiles
Set type: tissue
Association: gene-tissue associations by differential expression of gene across tissues
Measurement: gene expression by microarray

High expression (1297):
ZNF300, SERPINA4, HSD17B7P2, CLEC2A, UMODL1, LCN15, LINC00921, ZNF502, DMBX1, SPMIP9, STARD5, ZNF251, HOXB-AS3, DGAT2L6, PIK3CG, ARMC12, KLHL18, GC, LINC01061, HSF4, SLC35E3, UBXN2B, ZPR1, IKBKG, IL26,
IGFBP5, KCNC4, GTF2H5, LOC100131510, LOC93622, MUC5AC, TMEM89, LYPD8, MS4A2, TCF19, TRIT1, SNAPC5, LOC100130507, RPAIN, COX7B2, AP1M2, ZBTB8A, USP2, LINC01011, ZNF829, SMG7, FAM3D, SCN8A, BACH1, PCDHB15,
MC5R, ATMIN, ZNF155, ATL2, SFTPA1, TNS4, LDHAL6A, SELP, FAM187B, ARL9, ZKSCAN5, RNF144A, TRAK1, STC1, ORC3, PGBD3, MAGEA9, PDSS2, OXSR1, MRGBP, DMP1, BRSK1, GEMIN5, UTF1, CYP7A1,
ERCC6, ABCB4, TMPRSS2, LOC100128361, SLC25A21, PTPN4, XRCC6P5, ZNF214, SH2D1A, ASB7, LOC442572, FLJ37201, NUDT19, DAZL, PPP2R3A, JPH2, SNHG17, LINC00442, NKIRAS2, KLHL13, CHUK, ID2, OSBP2, ZNF488, NOL8,
FTCD, LINC00470, RADIL, ERAL1, DCAF8, CDX4, TIGD1, PANK1, MAGEA8, MAGEC2, GABPB1-AS1, TANGO6, LOC100507530, ZNF527, SLC35A2, BTBD9, MFAP3, SCAND2P, CARMIL3, FST, IHO1, CFAP57, WASL, LAD1, ZNF418,
PIGW, TAS2R30, SCN5A, RPS26, TNFRSF25, SLC22A25, KY, COL28A1, GYS2, CCNT1, PSMA8, MAGI3, EXOSC2, TRPM7, RGS9BP, KLHDC2, IGSF3, TXNDC16, ZBTB35, CD27-AS1, TRPS1, RMP64, GABRB3, SIK2, RAPGEF2,
SPATA31G1, MIR100HG, ZNF749, TNFSF11, AKT1S1, XKR8, CD99L2, GRXCR1, SIPA1L1, DDX20, ZBED8, ZBTB39, CILK1, RAMP2-AS1, XPNPEP2, PCYOX1, TEX36-AS1, CEMP1, MINDY4, ZBED10P, ZNF540, TASP1, OR51A7, FAM90A12, RAPGEF6,
SPRY1, ADAMTS5, MCMDC2, UNC5A, AOAH, FAM220A, MGC16142, C19orf47, CDH12, DNASE1L2, DMPK, ZFYVE26, MCTS1, PRDM4, IZUMO1, ARRB2, PKD1L2, ABLIM1, C3orf62, PCED1A, EIF1B, NRDE2, TNFRSF10B, USP22, CLIP1,
ARIH1, LINC01249, UBXN7, ZNF608, SSU72P1, SCAI, CC2D2B, TRIM13, SLC44A5, FAM171A2, EGF, OR9G9, CENPBD1P, NUP188, CES4A, THAP1, CYP27B1, FBXW12, PHF21A, KLHL35, DCUN1D1, LINS1, BTN3A1, USH1G, OR5M3,
RNF150, OR8S1, CUL1, MCCC1, DCANP1, INSC, FASTKD3, FMO5, TMEM254, CLCN6, ZNF331, LIPI, VPS37C, OXCT2, BTN3A3, GDF9, OR8D4, SELENOI, EOLA1, CHRNB4, OCIAD2, VWA5A, CACNA2D4, EIF3H, LAMP3,
KLC4, PCDHA3, FBXO11, RASGRF2, TMEM177, H2AC1, RAB40AL, NR2F1, R3HCC1L, HAPLN2, LOC254028, BMS1P1, ZDHHC6, CEP78, HINFP, SERPINB3, C6orf141, MIAT, ZNF311, SPACA5, NOL12, NNAT, FMNL1, DIS3L, PRELID3A,
RAPGEF5, ZFP69, KDF1, AUTS2, POLR3E, SLC7A6, KANSL1L, INTS6L, LINC00615, FBXO33, FER1L5, TKFC, CYP2R1, EXOC4, TMEM139, KRTAP10-7, GCC1, PDE3B, ACOT6, SESTD1, CHN2, PJVK, CCL28, SNTN, MRPL49,
TINAG, UBAP2L, RBM46, OCM2, DYNLRB1, KICS2, ACADL, FUT5, TMPPE, RIPK4, ZC3H18, CACNB2, LOC389831, TEX46, FBXW8, ABCC5, YWHAE, ATF2, MTG2, WDR5, OIT3, DNAJC12, OR1F1, SNORA70, PYDC1,
PIP5K1A, FGF16, GNL3, HEPACAM2, LETM2, COL17A1, VWA8, AKAP1, PROM2, ZNF767P, SEPTIN14, SIRT6, PAIP2B, RLIG1, PIK3R1, RTEL1, GAPDH, DEFA4, LPIN1, ATP6V1G2, ZNF12, ELAPOR2, IL34, GNLY, MEGF9,
LRRN4CL, TBC1D31, LOC100128979, SLC23A2, PCGF1, CALHM5, BRCC3, HCG9, CT62, LMBRD2, KAT6A, FCRL5, ZKSCAN8, SAYSD1, ZKSCAN7, CEP57, STAG3, ZNF700, FOXK1, KRT13, GANC, EARS2, FUT8-AS1, SPANXB1, IDI2,
NIF3L1, CC2D1B, COQ7, ARMH1, GNAT1, OVOL1, CYB5A, ADCY6, RGL1, SPANXN2, WNT5B, RLIM, DTNB, FAM217B, SETD2, CBLB, LINC01098, SPATS2, F11R, DTX3, SHB, CLIP2, KIAA0513, WDR86-AS1, FLJ42393,
CEP295, FETUB, VPS36, CDH19, STAM, PMS1, DCC, RBM44, SOCS1, LRRC69, ZNF551, NCKIPSD, CCP110, LINC01260, ABCF1, CNEP1R1, WIF1, ZNF135, TCF20, MAPK8, ATP10D, EPM2AIP1, EXOC3-AS1, RFPL1S, ZNF415,
WNT11, GIT1, RNF111, LOC81691, RAD54L2, KLF3-AS1, PTPN14, LRRTM3, PHC1, SPINK2, STX3, TMED8, FAM110C, GOLM2, BANF1, SPMAP1, CDC7, TEKT1, LOC100127886, TBC1D3F, QRSL1, DNAJB2, HOOK2, SIRPA, AP1S3,
LINC00260, KRTAP4-8, UNC80, DEFA5, ODF1, ORMDL1, TAFA1, LINC00174, XAGE3, ZNF454, AADAC, GARIN1A, SLC16A7, CYP19A1, BCAT1, OR7E91P, SSR1, TXNL4B, FLJ45513, RNF121, CDHR3, ENTR1, SEMA4C, ERMARD, TAF7,
DNHD1, IPO7, TMEM268, TSGA10, DUS4L, CUL7, TRIM26, DLEU7, SPRYD4, PRDM8, ZNF526, ENTR1P2, SCML1, AGPS, NRP2, GATA5, SLC7A5P2, ETV7, TEKT5, SH3GL1, ERBB3, DOK1, MTCP1, RNF185, IER3,
PRSS30P, B4GALT5, PPP1R15B, TFB2M, RIN1, POLR3B, N4BP2L2, ZNF528, GAS2L2, ZCCHC7, MST1, WDR55, OGDH, LIMD1, PLPP6, SNX32, SRSF3, SPHK2, TAFA3, ERAP1, KRTAP5-5, CELF5, SCTR, LOC338620, ERMP1,
DHX32, FOXA2, ZNF706, HOXC6, SAFB, INGX, ESCO1, ZNF607, AKIRIN2, SIRPG, PGBD5, FMNL3, ZNF25, GRM6, DGKK, OBI1, CPLX1, MYH6, HMGB3, FZD1, MDM4, CHRNB2, GALNT18, GALNT15, SLC38A1,
VHRT, KCNAB2, TTC31, TMEM47, ZNF230, DOCK1, CCND3, KIAA0825, SAP130, ACY3, CCNO, USP43, SH3KBP1, PWWP3B, SPDYE3, ZSCAN16, ZNF182, LOC100288315, TRMT1, CIB4, SCG3, UXS1, MRPS21, SORL1, GFM2,
TAF11, TNFRSF17, LINC01465, ZNF211, TECPR1, RTF1, TMEM184B, GRAMD2A, MYO1C, PTK2, PTGER4, SLC9A1, TSSC4, FRAT2, MOSPD3, SENP1, LPAR3, RSAD2, SMIM19, PPIEL, SMAD5-AS1, RNPEP, PGBD4, MGC39545, AKAP13,
GRAP2, EIF2AK1, GLIS3-AS1, SOX12, RPRD1A, ATXN7L1, SPATA6L, TSPEAR, SPMIP10, TGFBRAP1, IFT122, IKZF5, PRUNE1, MTIF2, SH3BGRL2, TEX38, ZGLP1, ELMO2, ACVR2A, SLC26A9, NXF2, NXF5, LINC01548, ITGA2B, CATSPERQ,
NEXN-AS1, CRIP3, PLB1, CACNA1F, ZNF501, TMED5, ATP8B2, ENOX1, OTUD1, PEX12, SLC35D4, IRF6, OTUB2, MIR4453HG, NKAP, SECISBP2L, TULP2, DDX39B, MST1L, A4GNT, TTLL13, PDE4D, ZNF821, MST1P2, FRA10AC1,
CCL20, AWAT2, RABL3, LAMC2, SLC16A14, ZNF23, RBFOX2, PRDM9, API5, SLC52A2, STXBP5L, LOC145837, LINC00242, RBM8A, VARS2, VPS45, NBEAL1, PANX2, WDR12, CNOT10, LRTM2, TMEM161B, SETD6, HTR1B, GLP2R,
MMACHC, TRAPPC4, RCE1, BAP1, COLGALT1, AKAP9, TFAP2D, SERPINB4, FLJ23867, GOLGA5, CBLL1, RASAL2, TRIM45, ANAPC5, ARID1B, IKBKE, HNF1B, IL4, CFAP96, CFAP206, MYL7, DGCR8, FLJ42627, UTP4, TMEM242,
CARD10, SUSD6, PHF12, VHL, GRIA2, KLHL8, ZBTB44, JAKMIP2, CD200, ZNF408, SAMD12, ATP2B4, DNASE1L3, SEC24C, CEPT1, ANKRD28, ENC1, SLC29A3, RSPH14, AGK, CFL1, USP27X, JMY, BCAR4, ZNF33B,
TUSC1, DPY19L1, M1AP, ZNF534, LOC440895, IPO5, VCX, EPHX1, FEM1A, LYG1, THAP3, SYNJ2, ABRAXAS2, RUSF1, FSAF1, CLUL1, ARFIP2, GFOD2, OR6C2, OLFM1, CTDSPL, GPR19, USP30, PDE1A, RPS21,
ITGA9, SAMD13, CCT2, LHFPL1, OR4D10, PLEKHF2, PRRG2, ARPC3, SGTB, FOXQ1, KLHL27, TBC1D14, TAF7L, TRPV1, ARHGAP10, TNKS, LINC01341, CEP72, ERCC4, GHRLOS, GNG2, DRC11, RUFY2, SLC35A1, CASK,
ST6GAL2, THRB, CADM1, SVBP, PAXIP1-DT, FBXO48, SPHKAP, SLC9B2, RHEBL1, DUSP9, LEO1, WDR89, LOC442517, GFRAL, ITGAM, ZFP69B, ZNF280C, ATAT1, HMG20A, LCN2, AREG, LOC645769, CYP2U1, MAP3K12, L1CAM,
SRSF8, POGLUT3, ZHX1, ALKAL2, ADAR, CHIT1, AKAP14, VN1R10P, CCDC187, MLF2, ORC4, MAB21L4, APOL6, FYN, CAMK1G, ZNF300P1, NECTIN1, MEPE, GLE1, ZSCAN9, LINC00304, FBXO15, SIGLEC11, HAS2, ZSCAN26,
MORC2-AS1, CSNK2A2, PIGQ, C11orf71, CARM1, FOXR2, ADGRL3, DPF1, POP7, CNN2, RANBP9, POLR3H, LOC100132705, CFAP184, UBTF, HYKK, INO80, TRANK1, ZNF148, TMEM132E, RHOXF2, DIO3, COX14, RNPS1, CES5A,
SEPTIN12, IMPG1, NTM, EEF1G, RAD51D, BCL9, LY6E, CSTA, XPO5, DBH, ALDH1A2, PISD, GNB5, ASNSD1, JOSD1, C6orf89, DCAF5, ATP2B3, HOXC12, AOX1, FAM110B, C14orf132, GH2, SLC27A2, ZFP37,
SLC20A2, EGLN1, RPP30, ELOA, SUGT1P3, BCL6, ACOT12, PPM1H, ERCC5, SLC25A28, WDR25, AP2S1, OLA1, G2E3, OSGEPL1, CRYBA2, ECHDC1, DHX36, PRORP, MCF2L2, RNF123, RNFT2, EEF1A1P9, PPA1, SNX9,
VCX2, B4GALNT2, CNDP1, AGAP11, GOLGA6L1, CACNA2D1, FNDC8, TDH, VXN, RIC3, HERC2P2, FARSB, ALG10B, FBXW10B, ANKRD49, PUS7L, ARHGAP21, EBNA1BP2, TECTA, KIAA0408, MACIR, ZNF263, MANSC4, UTP14C, LOC554206,
GGA1, CCDC87, CDC42EP3, MAPKAPK5-AS1, FILIP1, WDCP, C10orf95, ACRBP, PDAP1, KCNK17, PSTK, ZNF696, COPS2, CALML4, UCN, ZNF532, OLFM4, CYB5D1, ZNF33A, ZNF510, OR2M3, MRPS12, VPS39, KPNA6, LOC729652,
THBS4, LOC646999, KIF13A, NDUFS5, CLPTM1, ZNF790, TGS1, TRMT2B, NAIP, RCBTB2, RAD23A, RTL6, SEL1L, SVIL, CHAMP1, TMEM61, MAP7D2, XKR4, METTL2B, ZNF84, LOC100287869, DAXX, TDRD3, ZNF565, NCKAP5,
FLVCR1-DT, PGPEP1L, DENND6A, MMP10, GABRG3, KCNG1, TBC1D26, NIPAL4, ASIP, ZUP1, RP9, TUBGCP5, WASF3, ZNF271P, CEP57L1, RSAD1, LOC441666, KIAA1210, TOLLIP, CUTALP, HRK, TMEM132A, FBXW10, TREML2, BCL2L2,
HNRNPM, STX18, SLC3A1, ISM1, LOC645181, SNRNP48, C1orf220, VPS37D, ZNF248, PRSS50, SHISAL1, MYH3, FUT9, DPY19L2, MLLT11, DMXL2, RGS14, ACKR3, BMERB1, YPEL5, MAN1A1, XAB2, PID1, NRXN1, SNORD22,
DCLRE1A, ZNF721, TMEM116, SLBP, MTMR7, HSF2BP, ZBTB24, ADAM21, TRIM54, ATRNL1, PARP2, P3H3, KIAA1191, TCAP, MRPS31, POGK, WDR59, HCAR3, PRR16, TRIM43, EPHA1, PCDH8, CIDEB, GALNTL6, DZANK1,
MTCL3, TP53RK, SRMS, ZNF587, RNF216P1, SLMAP, NTS, MXRA5, CSMD3, PI4KA, DIO3OS, ELP3, HTR5A, DMTN, WDR36, HEATR4, GPRC5C, PRKRA, NEDD4, IFT70A, DOP1B, MRPS35, CFTR, SEL1L2, DAB1,
LOC100270746, NT5DC3, LOC283788, CMSS1, TSPEAR-AS2, PPL, ZNF74, CHMP7, ZNF547, RFTN1, PIWIL2, DCLK3, CYSRT1, CCDC146, ASPRV1, TOMM7, MEOX2, SUPT20H, ACRV1, PDXP, POSTN, TMEM263, DCST1, YOD1, KBTBD6,
PLAA, PYGO1, SPON1, DBT, ATG9B, PAH, ASMT, CDK19, MIR17HG, ABRA, SMTN, GIPC2, DCTN1, SMARCAD1, PHKG1, CLCN4, WFDC8, BLTP2, C11orf24, OSCAR, LOC100268168, RSBN1L, EFNA3, MAPRE3, MATN4,
OPRL1, ADAMTS3, MYO1D, LOC388242, GLYR1, TTF1, EXPH5, THRA, STAMBP, LGALS13, TTLL11, NMNAT2, SCGB2A1, SLC6A2, HOXB13, TTC21A, PMS2P4, RNF24, TUBB8, USP42, MMAA, TMEM125, ONECUT1, ACBD4, CSNK1G3,
DGKE, CD5, ZFP90, CRYGD, LY6G5B, MAP7, SPEF2, PIGG, AASDH, PRP4K, LHFPL6, PALM2AKAP2, YPEL1, EFNB1, CASP12, SH3BP5, HOMER1, DNAAF11, SLC38A10, PPTC7, PIN4P1, TYW5, AIPL1, LOXL1, ABHD16A,
ANKRD44, ALB, TTL, MCU, PSMD9, KRT39, SLC26A2, IFT74, ZNF667, BCL9L, PEX11B, LETMD1, LOC253842, VOPP1, ADAMTSL4, ZNF407-AS1, SNAP25, NUTM2E, PAX8, GDE1, ARSF, ZNF875, NR2F1-AS1, VMO1, GLI4,
ZNF18, RTL10, MLH3, ZNF789, DDX52, PRRG3, ADGRG2, ASIC1, CBY2, LYPLA2P1, ASXL3, CATSPERD, PTPRR, CCDC142, CLINT1, ATRIP, PPP1R3E, PLXND1, C2orf15, LOC729603, TMTC4, MYF6, RXFP1, REC8, PPP1R11,
AK5, ZNF836, CD300LD-AS1, RPSAP9, H1-1, CNIH2, ODC1, ZNF653, NRROS, GRIN2A, LONRF1, FBXO34, CIRBP-AS1, FCSK, SNHG15, SLITRK2, TBC1D32, RTL3, OR51M1, TJP3, BRI3BP, NTSR1, DEGS1, APLP1, RGS16,
LOC392145, ARHGEF9, CAP2, LETM1, SWAP70, C1GALT1, ZNF254, NFE2L3P2, LINC00342, SLC25A35, LSMEM2, RUVBL1, OGN, CPEB4, PUS1, ZNF562, ERI3, TES, CIRBP, NSD3, C8orf48, DYRK3, EMC3-AS1, CABP1, GJD3,
UBXN11, PAGE4, STUM, CEP192, C6orf118, TBC1D23, ZC3H12D, MOBP, PPP2R2B, TMEM236, CHRNA5, PKDREJ, RNF146, ZRANB3, PKM, TBPL1, GLYATL2, LINC00310, ARLN, FAM13A-AS1, DPY19L2P2, YWHAH-AS1

Low expression (317):
BCL6B, FABP1, SSR3, PACSIN3, PKP3, LRRC46, PROCR, SLC6A12, MYO7A, TOM1, EFCC1, CTSK, ITM2A, ASL, HSD17B8, TFEB, COL12A1, FOXL1, SH3TC1, GSTM2P1, VEGFA, FAM209B, GABRE, FLT3LG, SLC11A1,
UBD, LHX8, APOBEC3C, CSAG1, TAMALIN, FN1, RAB42, EMP1, ABTB1, AVPR1A, KCNJ8, CSPG4, RETN, TBX21, GBP4, PRCD, SLCO2B1, RBM27, KLHDC4, ARSA, CXCL2, AGPAT3, LILRA4, CAVIN1, TCN1,
STC2, AFAP1L1, CRIM1, ANKRD40, HBE1, USP29, ZNF662, NANOGP1, FXYD5, LONRF3, RRAS, LLGL2, DZIP1L, SERPINA3, ZBTB7B, DDHD2, ELF1, STRIP2, GIMAP6, ISG20, COX17, GATA3, PODNL1, GBP7, IGFBP7,
FAM201B, GM2A, RPN1, LINC00852, ABCA7, LOC283588, ADAMTS2, LILRB3, FTMT, SLC6A11, SLC4A1, C8G, FERMT2, LOC341378, ABHD14B, SLC16A3, CGA, CEP112, HGF, CIMIP5, IVD, CD1D, OTP, GSTM4, BARHL1,
HIC1, PECAM1, ZNF200, LINC00671, USHBP1, GPA33, FOXL2, CATSPER3, LCE3B, SERPINE1, KCNJ5-AS1, RFLNB, ABCC9, RNF168, SGMS1, SPN, EPM2A, TGFBR2, MUC1, COL18A1, HKDC1, ZBTB7A, EPB41, SYCE3, VAMP5,
IP6K3, SH3GLB1, PCBP3, FCGRT, DCAF12L2, TENT5A, FBXO47, SPCS3, HIGD1B, EPS8, ATF7, APCDD1, TWF1, RGS5, CNN1, PFKFB3, FGL2, LAMA4, COL3A1, KCNE3, TMEM37, LILRB4, LPAR5, CDH6, SULT1E1,
COPZ2, FRMD6, PEAR1, LGALS8-AS1, APLNR, MYL4, NR2C2, DAB2, MND1, TMC8, FAM199X, ACVRL1, TRMT61A, CCM2L, AKR7A2P1, TH, STYXL2, PART1, TMC4, ADA, LOC100288233, HCAR1, GABPB2, ANGPT2, ACAN,
NKX6-1, CTSG, SLC12A2, FGF1, FGR, SPRY2, GIMAP7, GRAP, PABPC4L, FAM86DP, SORBS3, LURAP1, SLCO2A1, TAP2, ADAMTS8, GSX2, SP1, LGALS3BP, PTPN6, GSN, KDR, TNFSF10, EPB42, BACE2, H2AJ,
CEP89, CTNNA3, SERPINH1, CSAG4, RAB7B, TOX, BMP6, CCR5, CYP3A5, AKNAD1, DYNLT2, NCMAP, RRN3P2, GID4, RFESD, CASP10, RBPMS2, CA8, TEK, POM121C, HLA-F, PKD2L1, NID1, ELK3, MGP,
FAM124B, QRFPR, LOC442293, CBLN1, ABCG2, DCAF8L2, KIF1C, IL16, HLA-H, SELPLG, BTNL9, PCSK6, ACTL7A, WNT10A, GPBAR1, SMAD7, TBX3, PRKD1, SLC4A8, RUNX3, ZNF780B, MID2, ROBO4, CHST11, SCIMP,
SAMD9L, CKAP4, LOC100130938, LINC00938, AMPH, LINC02145, BMP5, ADORA2A, ATP2A3, DRC12, CDK17, GMPR, KRTAP25-1, CYGB, MYL11, ASS1, APOC4, ALDH1A1, WFIKKN1, NXN, PALD1, ITGA5, EVI2A, OVOL3, CTSE,
CES1, CDC14C, MMP25, DPEP3, CFHR5, ACOT9, ZFR, ANKRD13A, OR1D4, TGFB1I1, CCN2, UMOD, UST, TIE1, CLEC14A, FCGBP, TRIML2, KLK9, CHIC2, PVALB, TSSK3, OAZ2, WDR45B, LMOD2, ABCG1,
KIAA1755, ADGRF5P2, LINC00886, SLC35F6, CEBPB, HPS1, GRK7, THOC6, MYO1A, CFH, CAV3, SFTA3, IL1RAP, TM4SF1, SERPINA11, STRN3, FOXC1
